Organism: Homo sapiens
Source: miEAA, NPInter mature

microRNAs (71):
hsa-miR-454-3p, hsa-miR-129-5p, hsa-miR-320b, hsa-miR-299-3p, hsa-miR-485-3p, hsa-miR-613, hsa-miR-539-3p, hsa-miR-424-5p, hsa-miR-615-3p, hsa-miR-874-3p, hsa-miR-200c-3p, hsa-miR-142-3p, hsa-miR-190b-5p, hsa-miR-495-3p, hsa-miR-4295, hsa-miR-301a-3p, hsa-miR-488-3p, hsa-miR-25-3p, hsa-miR-374b-3p, hsa-miR-23c, hsa-miR-5590-3p, hsa-miR-409-5p, hsa-miR-130a-3p, hsa-miR-381-3p, hsa-miR-196b-3p,
hsa-miR-23b-3p, hsa-miR-431-5p, hsa-miR-532-3p, hsa-miR-3167, hsa-miR-493-5p, hsa-miR-4429, hsa-miR-200a-5p, hsa-miR-6835-3p, hsa-miR-346, hsa-miR-374a-3p, hsa-miR-135b-5p, hsa-miR-23a-3p, hsa-miR-429, hsa-miR-155-3p, hsa-miR-494-3p, hsa-miR-655-3p, hsa-miR-300, hsa-miR-374c-5p, hsa-miR-200b-5p, hsa-miR-92a-1-5p, hsa-miR-141-3p, hsa-miR-4644, hsa-miR-185-3p, hsa-miR-3129-5p, hsa-miR-582-3p,
hsa-miR-19b-1-5p, hsa-miR-506-3p, hsa-miR-520f-3p, hsa-miR-340-5p, hsa-miR-382-5p, hsa-miR-202-3p, hsa-miR-363-5p, hsa-miR-323a-3p, hsa-miR-190a-5p, hsa-miR-5688, hsa-miR-92b-3p, hsa-miR-218-1-3p, hsa-miR-144-3p, hsa-miR-214-5p, hsa-miR-199a-5p, hsa-miR-186-3p, hsa-miR-199b-5p, hsa-miR-367-3p, hsa-miR-301b-3p, hsa-miR-4306, hsa-miR-876-5p

microRNA set: NONHSAG006908
